# nuclear-transcribed mRNA catabolic process, 3'-5' exonucleolytic nonsense-mediated decay

Organism: Homo sapiens
Source: Gene Ontology annotations
Aspect: biological process
Evidence codes: IBA biological aspect of ancestor; IDA direct assay

The chemical reactions and pathways resulting in the breakdown of the nuclear-transcribed mRNA transcript body of an mRNA in which an amino-acid codon has changed to a nonsense codon; occurs when the 3' end is not protected by a 3'-poly(A) tail; degradation proceeds in the 3' to 5' direction.

Genes annotated directly (3):
- SKIC2 (SKI2 subunit of superkiller complex): involved in, IDA PMID:32006463; IDA PMID:35120588; IBA
- SKIC3 (SKI3 subunit of superkiller complex): involved in, IDA PMID:32006463; IDA PMID:35120588
- SKIC8 (SKI8 subunit of superkiller complex): involved in, IDA PMID:32006463; IDA PMID:35120588

Identifier: GO:0070478
Synonyms: 3'-5' NMD; 3'-5' nonsense-mediated decay; 3'-5' nonsense-mediated mRNA decay; nuclear-transcribed mRNA breakdown, 3'-5' exonucleolytic nonsense-mediated decay; nuclear-transcribed mRNA catabolism, 3'-5' exonucleolytic nonsense-mediated decay; nuclear-transcribed mRNA degradation, 3'-5' exonucleolytic nonsense-mediated decay
Parent terms: is a nuclear-transcribed mRNA catabolic process, nonsense-mediated decay
